EBF1 (Homo sapiens): relations recorded in curated interaction databases

EBF1 interacts with ATPAF2 (IntAct/BioGRID) [PMID 25416956, 25910212, 32296183]; BCL6 (IntAct/BioGRID) [PMID 16147992]; CCL22 (IntAct) [PMID 33179750]; CCL24 (IntAct) [PMID 33179750]; CCL3 (IntAct) [PMID 33179750]; CCL3L1 (IntAct) [PMID 33179750]; CCL3L3 (IntAct) [PMID 33179750]; CCL4 (IntAct) [PMID 33179750]; CCL4L1 (IntAct) [PMID 33179750]; CCL4L2 (IntAct) [PMID 33179750]; CREBBP (BioGRID/HPRD) [PMID 12748286]; CSF2 (IntAct) [PMID 33179750]; EP300 (HPRD) [PMID 12748286]; ERO1A (IntAct/BioGRID) [PMID 27107012]; HNRNPH1 (BioGRID) [PMID 26760575]; HOMEZ (IntAct/BioGRID) [PMID 25416956, 32296183]; IFNG (IntAct) [PMID 33179750]; IL12B (IntAct) [PMID 33179750]; IL3 (IntAct) [PMID 33179750]; IL31 (IntAct) [PMID 33179750]; IL36B (IntAct) [PMID 33179750]; MAPT (IntAct) [PMID 35063084]; MTNR1B (IntAct/BioGRID) [PMID 26514267]; PAX5 (HPRD) [PMID 14594818]; PCGF1 (BioGRID) [PMID 26687479].
EBF1 interacts with POU5F1 (BioGRID) [PMID 26687479]; POU6F2 (IntAct/BioGRID) [PMID 32296183]; SPRED1 (IntAct) [PMID 32814053]; TET2 (BioGRID) [PMID 23863747]; TLK2 (IntAct) [PMID 33323470]; ZNF423 (BioGRID/HPRD) [PMID 9151733]; ZNF521 (HPRD) [PMID 14630787].